ADAM12 (Homo sapiens): relations recorded in MSigDB transcription factor motif sets

ADAM12 has its expression controlled by FOXF2; FOXO4; HNF1A; IRF1; LEF1; LMO2; MAX; MYC; MYOD1; NF1; TCF3; ZEB1.